Set: preaxial polydactyly
Species: Mus musculus (genes given as human orthologs)
Database: Harmonizome dataset MPO Gene-Phenotype Associations
Description: A form of polydactyly in which the extra digit or digits are localized on the side of the thumb or great toe. (Human Phenotype Ontology, HP_0100258)
Link: http://www.informatics.jax.org/searches/Phat.cgi?id=MP:0009743
Set type: phenotype
Association: gene-phenotype associations from phenotyping studies of knockout mice
Measurement: association by various assays depending on phenotype

Genes (26):
ALX4, B9D1, BMP4, CC2D2A, DPH1, EFNB1, FRAS1, GLI3, IFT122, IFT172, IFT25, IFT80, IFT88, KIF7, MEGF8, MKS1, PAX9, PTCH1, PTK7, RECQL4, RPGRIP1L, SDCCAG8, TBC1D32, TCTN1, TCTN2,
TMEM107
